Organism: Homo sapiens
Source: Gene Ontology annotations
Aspect: biological process
Further genes annotated only to more specific terms: 384
Evidence codes: IDA direct assay; IEA electronic annotation; IMP mutant phenotype

Genes annotated directly (5):
- GAPVD1 (GTPase activating protein and VPS9 domains 1): involved in, IMP PMID:16410077; IEA
- DNAJA1 (DnaJ heat shock protein family (Hsp40) member A1): involved in, IDA PMID:14752510
- SCFD1 (sec1 family domain containing 1): involved in, IMP PMID:21242315
- RAB8A (RAB8A, member RAS oncogene family): involved in, IEA
- RAB11A (RAB11A, member RAS oncogene family): involved in, IEA

GO term: regulation of protein transport
Any process that modulates the frequency, rate or extent of the directed movement of a protein into, out of or within a cell, or between cells, by means of some agent such as a transporter or pore.
Identifier: GO:0051223
Parent terms: is a regulation of transport; is a regulation of establishment of protein localization
Regulates: regulates protein transport
Child terms with annotated genes: regulation of intracellular protein transport (109); regulation of Golgi to plasma membrane protein transport (13); regulation of protein secretion (246); positive regulation of protein transport (225); negative regulation of protein transport (106); regulation of exocytic insertion of neurotransmitter receptor to postsynaptic membrane (1); regulation of lipoprotein transport (7); regulation of retrograde protein transport, ER to cytosol (13); regulation of protein import (2); regulation of ubiquitin-dependent endocytosis (2)
